Organism: Homo sapiens
Source: Enrichr library Reactome 2022
Set type: genes taking part in a curated pathway
Resource: https://reactome.org/download-data

Genes (25):
- NKIRAS2 (NFKB inhibitor interacting Ras like 2)
- RNF135 (ring finger protein 135)
- MAP3K1 (mitogen-activated protein kinase kinase kinase 1)
- TANK (TRAF family member associated NFKB activator)
- S100B (S100 calcium binding protein B)
- APP (amyloid beta precursor protein)
- NFKB1 (nuclear factor kappa B subunit 1)
- TRAF6 (TNF receptor associated factor 6)
- AGER (advanced glycosylation end-product specific receptor)
- TRIM25 (tripartite motif containing 25)
- TRIM4 (tripartite motif containing 4)
- NFKB2 (nuclear factor kappa B subunit 2)
- NKIRAS1 (NFKB inhibitor interacting Ras like 1)
- S100A12 (S100 calcium binding protein A12)
- IKBKG (inhibitor of nuclear factor kappa B kinase regulatory subunit gamma)
- HMGB1 (high mobility group box 1)
- IFIH1 (interferon induced with helicase C domain 1)
- IKBKB (inhibitor of nuclear factor kappa B kinase subunit beta)
- SAA2 (serum amyloid A2)
- CHUK (component of inhibitor of nuclear factor kappa B kinase complex)
- NFKBIA (NFKB inhibitor alpha)
- RIGI (RNA sensor RIG-I)
- RELA (RELA proto-oncogene, NF-kB subunit)
- MAVS (mitochondrial antiviral signaling protein)
- NFKBIB (NFKB inhibitor beta)

Gene list: TRAF6 Mediated NF-kB Activation R-HSA-933542
